# clathrin-dependent synaptic vesicle endocytosis (GO:0150007)

Organism: Homo sapiens
Source: miEAA, GO Annotations indirect mature

microRNAs (19):
- hsa-miR-124-3p
- hsa-miR-126-5p
- hsa-miR-128-3p
- hsa-miR-144-3p
- hsa-miR-148b-3p
- hsa-miR-149-5p
- hsa-miR-16-1-3p
- hsa-miR-186-5p
- hsa-miR-194-5p
- hsa-miR-21-5p
- hsa-miR-216a-3p
- hsa-miR-27a-3p
- hsa-miR-27b-3p
- hsa-miR-296-3p
- hsa-miR-320c
- hsa-miR-3681-3p
- hsa-miR-3692-3p
- hsa-miR-513a-5p
- hsa-miR-551b-5p
